nephron
Homo sapiens, Harmonizome dataset TISSUES Curated Tissue Protein Expression Evidence Scores

A single excretory unit of the vertebrate kidney. (BRENDA Tissue and Enzyme Source Ontology, BTO_0000924)

Set type: tissue
Association: protein-tissue associations by integrating evidence from manual literature curation
Measurement: association by literature curation

Genes (41):
- METTL1 (methyltransferase 1, tRNA methylguanosine)
- TRIM46 (tripartite motif containing 46)
- OSTC (oligosaccharyltransferase complex non-catalytic subunit)
- SLCO3A1 (solute carrier organic anion transporter family member 3A1)
- VEGFA (vascular endothelial growth factor A)
- P2RX5 (purinergic receptor P2X 5)
- ZFHX4 (zinc finger homeobox 4)
- ELAPOR2 (endosome-lysosome associated apoptosis and autophagy regulator family member 2)
- GFER (growth factor, augmenter of liver regeneration)
- WDR81 (WD repeat domain 81)
- DOCK7 (dedicator of cytokinesis 7)
- ENO1 (enolase 1)
- PEAK1 (pseudopodium enriched atypical kinase 1)
- MR1 (major histocompatibility complex, class I-related)
- AQP1 (aquaporin 1 (Colton blood group))
- HIKESHI (heat shock protein nuclear import factor hikeshi)
- GAL3ST1 (galactose-3-O-sulfotransferase 1)
- EFHB (EF-hand domain family member B)
- REXO2 (RNA exonuclease 2)
- DIAPH3 (diaphanous related formin 3)
- PLCD4 (phospholipase C delta 4)
- ARHGEF10L (Rho guanine nucleotide exchange factor 10 like)
- WNT5A (Wnt family member 5A)
- PLAU (plasminogen activator, urokinase)
- ATP6AP2 (ATPase H+ transporting accessory protein 2)
- C1orf198 (chromosome 1 open reading frame 198)
- SLC30A4 (solute carrier family 30 member 4)
- FOLR1 (folate receptor alpha)
- SLC16A4 (solute carrier family 16 member 4)
- ARSL (arylsulfatase L)
- PGM1 (phosphoglucomutase 1)
- XRN1 (5'-3' exoribonuclease 1)
- ARHGAP5 (Rho GTPase activating protein 5)
- WDR83 (WD repeat domain 83)
- WARS2 (tryptophanyl tRNA synthetase 2, mitochondrial)
- CRYZ (crystallin zeta)
- CHMP6 (charged multivesicular body protein 6)
- POP5 (POP5 ribonuclease P/MRP subunit)
- SERPINB7 (serpin family B member 7)
- NAA60 (N-alpha-acetyltransferase 60, NatF catalytic subunit)
- WDR77 (WD repeat domain 77)
